Broad jaw
Homo sapiens, DisGeNET, all sources

UMLS: C3281059
Class: Finding

Score 0.1 to 0.3 (6):
LRP5, SH3BP2, AIP, SNIP1, GPR101, ANO5
